# inositol-4,5-bisphosphate 5-phosphatase activity

Organism: Aspergillus nidulans FGSC A4
Source: Gene Ontology annotations
Aspect: molecular function
Evidence codes: IEA electronic annotation

Catalysis of the reaction: 1D-myo-inositol 4,5-bisphosphate + H2O = 1D-myo-inositol 4-phosphate + phosphate.

Genes annotated directly (1):
- ANIA_08288 (SacI domain and endonuclease/exonuclease/phosphatase family protein): enables, IEA

Identifier: GO:0030487
Parent terms: is a inositol bisphosphate phosphatase activity
